Gene set: t62-spleen_female_4w
Species: Rattus norvegicus (genes given as human orthologs)
Database: Harmonizome dataset MoTrPAC Rat Endurance Exercise Training
Description: rat tissue sample identified by [tissue]_[sex]_[age in weeks] (Molecular Transducers of Physical Activity Consortium)
Set type: tissue sample
Association: gene-tissue sample association by differential expression of gene across tissue samples
Measurement: gene expression by RNA-seq

High expression (30):
- RIMBP2 (RIMS binding protein 2)
- CLDN22 (claudin 22)
- SCN3A (sodium voltage-gated channel alpha subunit 3)
- UTY (ubiquitously transcribed tetratricopeptide repeat containing, Y-linked)
- RBM46 (RNA binding motif protein 46)
- CADM2 (cell adhesion molecule 2)
- INSC (INSC spindle orientation adaptor protein)
- PPP1R1A (protein phosphatase 1 regulatory inhibitor subunit 1A)
- CRACR2B (calcium release activated channel regulator 2B)
- ANKDD1A (ankyrin repeat and death domain containing 1A)
- SYCP3 (synaptonemal complex protein 3)
- FLYWCH2 (FLYWCH family member 2)
- PLCXD3 (phosphatidylinositol specific phospholipase C X domain containing 3)
- CYP11A1 (cytochrome P450 family 11 subfamily A member 1)
- SSTR1 (somatostatin receptor 1)
- TMOD2 (tropomodulin 2)
- RANBP17 (RAN binding protein 17)
- HEPACAM (hepatic and glial cell adhesion molecule)
- XKR6 (XK related 6)
- HHIP (hedgehog interacting protein)
- TCP11 (t-complex 11)
- MAP7D3 (MAP7 domain containing 3)
- KRT76 (keratin 76)
- CFTR (CF transmembrane conductance regulator)
- IGSF9B (immunoglobulin superfamily member 9B)
- GLB1L2 (galactosidase beta 1 like 2)
- MATCAP2 (microtubule associated tyrosine carboxypeptidase 2)
- APOD (apolipoprotein D)
- LHX6 (LIM homeobox 6)
- TUFT1 (tuftelin 1)

Low expression (51):
- DCLK3 (doublecortin like kinase 3)
- SYT17 (synaptotagmin 17)
- PTPRH (protein tyrosine phosphatase receptor type H)
- OTOF (otoferlin)
- HAS2 (hyaluronan synthase 2)
- EPB41L4A (erythrocyte membrane protein band 4.1 like 4A)
- SPATA46 (spermatogenesis associated 46)
- NMNAT2 (nicotinamide nucleotide adenylyltransferase 2)
- RASL10B (RAS like family 10 member B)
- MPV17L (MPV17 mitochondrial inner membrane protein like)
- PDZRN4 (PDZ domain containing ring finger 4)
- LAMC3 (laminin subunit gamma 3)
- PTPN5 (protein tyrosine phosphatase non-receptor type 5)
- CPOX (coproporphyrinogen oxidase)
- NNMT (nicotinamide N-methyltransferase)
- RTKN (rhotekin)
- DTNA (dystrobrevin alpha)
- CCDC85A (coiled-coil domain containing 85A)
- CACNB2 (calcium voltage-gated channel auxiliary subunit beta 2)
- LONRF2 (LON peptidase N-terminal domain and ring finger 2)
- KIF21A (kinesin family member 21A)
- KCNN2 (potassium calcium-activated channel subfamily N member 2)
- PHLDA2 (pleckstrin homology like domain family A member 2)
- ASCL2 (achaete-scute family bHLH transcription factor 2)
- SBSPON (somatomedin B and thrombospondin type 1 domain containing)
- HTR2A (5-hydroxytryptamine receptor 2A)
- ENOX1 (ecto-NOX disulfide-thiol exchanger 1)
- CNNM1 (cyclin and CBS domain divalent metal cation transport mediator 1)
- ENKD1 (enkurin domain containing 1)
- SLC7A10 (solute carrier family 7 member 10)
- LVRN (laeverin)
- P2RX6 (purinergic receptor P2X 6)
- RSPO2 (R-spondin 2)
- ANKMY1 (ankyrin repeat and MYND domain containing 1)
- CRISPLD1 (cysteine rich secretory protein LCCL domain containing 1)
- PHYHIPL (phytanoyl-CoA 2-hydroxylase interacting protein like)
- CHST5 (carbohydrate sulfotransferase 5)
- ALAD (aminolevulinate dehydratase)
- GDAP1 (ganglioside induced differentiation associated protein 1)
- HNF4A (hepatocyte nuclear factor 4 alpha)
- WASF1 (WASP family member 1)
- LRAT (lecithin retinol acyltransferase)
- ABCB10 (ATP binding cassette subfamily B member 10)
- PRSS53 (serine protease 53)
- XK (X-linked Kx blood group antigen, Kell and VPS13A binding protein)
- TAL1 (TAL bHLH transcription factor 1, erythroid differentiation factor)
- DUOXA1 (dual oxidase maturation factor 1)
- SPATA33 (spermatogenesis associated 33)
- NAP1L5 (nucleosome assembly protein 1 like 5)
- IL17RB (interleukin 17 receptor B)
- MYOC (myocilin)
